Organism: Homo sapiens
Source: MSigDB 2026.2.Hs, Human Phenotype Ontology

Members (47):
- ABCA12 (ATP binding cassette subfamily A member 12)
- ALOX12B (arachidonate 12-lipoxygenase, 12R type)
- ALOXE3 (arachidonate epidermal lipoxygenase 3)
- CERS3 (ceramide synthase 3)
- CHST6 (carbohydrate sulfotransferase 6)
- CLTCL1 (clathrin heavy chain like 1)
- COL17A1 (collagen type XVII alpha 1 chain)
- COL4A3 (collagen type IV alpha 3 chain)
- COL4A4 (collagen type IV alpha 4 chain)
- COL4A5 (collagen type IV alpha 5 chain)
- COL7A1 (collagen type VII alpha 1 chain)
- CTNS (cystinosin, lysosomal cystine transporter)
- DCN (decorin)
- DHRSX (dehydrogenase/reductase X-linked)
- ELP1 (elongator acetyltransferase complex subunit 1)
- EPCAM (epithelial cell adhesion molecule)
- FERMT1 (FERM domain containing kindlin 1)
- FGF10 (fibroblast growth factor 10)
- FGFR2 (fibroblast growth factor receptor 2)
- FGFR3 (fibroblast growth factor receptor 3)
- FOXC2 (forkhead box C2)
- GJB2 (gap junction protein beta 2)
- GJB6 (gap junction protein beta 6)
- HLA-B (major histocompatibility complex, class I, B)
- IKZF1 (IKAROS family zinc finger 1)
- KIFBP (kinesin family binding protein)
- KRT3 (keratin 3)
- LAMA3 (laminin subunit alpha 3)
- MBTPS2 (membrane bound transcription factor peptidase, site 2)
- MMP1 (matrix metallopeptidase 1)
- MPV17 (mitochondrial inner membrane protein MPV17)
- NIPAL4 (NIPA like domain containing 4)
- NTRK1 (neurotrophic receptor tyrosine kinase 1)
- PAX6 (paired box 6)
- PLCG2 (phospholipase C gamma 2)
- PNPLA1 (patatin like domain 1, omega-hydroxyceramide transacylase)
- PRDM5 (PR/SET domain 5)
- SDR9C7 (short chain dehydrogenase/reductase family 9C member 7)
- SLC39A4 (solute carrier family 39 member 4)
- SPINT2 (serine peptidase inhibitor, Kunitz type 2)
- SULT2B1 (sulfotransferase family 2B member 1)
- TGFBI (transforming growth factor beta induced)
- TGM1 (transglutaminase 1)
- TP63 (tumor protein p63)
- TWIST2 (twist family bHLH transcription factor 2)
- WT1 (WT1 transcription factor)
- ZNF469 (zinc finger protein 469)

Set: HP_CORNEAL_EROSION
Corneal erosion. An erosion or abrasion of the cornea's outermost layer of epithelial cells. [https://orcid.org/0009-0006-4530-3154]
Exact source: HP:0200020
